Organism: Drosophila melanogaster
Source: Alliance of Genome Resources disease annotations
Evidence codes: IEA electronic annotation

Associated genes (1):
- TORIP (Torsin interacting protein): implicated via orthology, IEA based on TOR1AIP1 (Hsa)

Disease: autosomal recessive limb-girdle muscular dystrophy type 2Y
An autosomal recessive limb-girdle muscular dystrophy that has material basis in homozygous mutation in the TOR1AIP1 gene on chromosome 1q24.
Identifier: DOID:0110289
Synonyms: autosomal recessive muscular dystrophy due to LAP1B deficiency; autosomal recessive muscular dystrophy due to Torsin-1A-interacting protein 1 deficiency; autosomal recessive myopathy with rigid spine and distal joint contractures; LGMD2Y; limb-girdle muscular dystrophy type 2Y; MRRSDC
Parent terms: is a autosomal recessive limb-girdle muscular dystrophy
